Organism: Saccharomyces cerevisiae S288C
Source: Gene Ontology annotations
Aspect: molecular function
Evidence codes: IDA direct assay

Genes annotated directly (2):
- STE50 (Ste50p): enables, IDA PMID:16337230
- STE11 (mitogen-activated protein kinase kinase kinase STE11): enables, IDA PMID:16337230

GO term: SAM domain binding
Binding to a SAM (Sterile Alpha Motif) domain, which is a 70-amino acid protein sequence that participates in protein-protein, protein-lipid, and protein-RNA interactions and is conserved from lower to higher eukaryotes.
Identifier: GO:0032093
Synonyms: Sterile Alpha Motif domain binding
Parent terms: is a protein domain specific binding
